# regulation of DNA stability

Organism: Rattus norvegicus
Source: Gene Ontology annotations
Aspect: biological process
Evidence codes: IEA electronic annotation; ISO sequence orthology; ISS sequence or structural similarity

Any process that modulates the stability of DNA.

Genes annotated directly (4):
- Ddi2 (DDI proteasomal shuttling factor 2): involved in, IEA; ISO
- Ddi1 (DDI proteasomal shuttling factor 1): involved in, ISS; IEA; ISO
- Rtf2 (replication termination factor 2): involved in, ISS; ISO
- Ddias (DNA damage-induced apoptosis suppressor): involved in, ISO

Identifier: GO:0097752
Parent terms: is a regulation of biological quality
